GO term: adult behavior
Species: Macaca mulatta
Database: Gene Ontology annotations
Description: Behavior in a fully developed and mature organism.
Identifier: GO:0030534
Synonyms: adult behavioral response to stimulus; adult behaviour; adult behavioural response to stimulus
Parent terms: is a behavior
Child terms with annotated genes: adult feeding behavior (5); adult locomotory behavior (10); behavioral response to nicotine (4); behavioral response to cocaine (1); behavioral response to ethanol (3)
Aspect: biological process
Evidence codes: IBA biological aspect of ancestor; IEA electronic annotation

Genes annotated directly (3):
- NRXN1 (neurexin 1): involved in, IEA; IBA
- NRXN2 (neurexin 2): involved in, IBA; IEA
- NRXN3 (neurexin 3): involved in, IEA; IBA

Genes annotated directly: involved in, IEA (9):
- CNTNAP2 (contactin associated protein 2)
- DRD4 (dopamine receptor D4)
- NLGN3 (neuroligin 3)
- NLGN4X (neuroligin 4 X-linked)
- SHANK1 (SH3 and multiple ankyrin repeat domains 1)
- SHANK2 (SH3 and multiple ankyrin repeat domains 2)
- SHANK3 (SH3 and multiple ankyrin repeat domains 3)
- SLC1A1 (solute carrier family 1 member 1)
- TUBA4A (tubulin alpha 4a)

Further genes annotated to more specific terms (22):
- AGRP (agouti related neuropeptide)
- ARRB2 (arrestin beta 2)
- BTBD9 (BTB domain containing 9)
- CARTPT (CART prepropeptide)
- CHRNA3 (cholinergic receptor nicotinic alpha 3 subunit)
- CHRNA5 (cholinergic receptor nicotinic alpha 5 subunit)
- CHRNB1 (cholinergic receptor nicotinic beta 1 subunit)
- CHRNB2 (cholinergic receptor nicotinic beta 2 subunit)
- CRHBP (corticotropin releasing hormone binding protein)
- DBH (dopamine beta-hydroxylase)
- DRD3 (dopamine receptor D3)
- EN1 (engrailed homeobox 1)
- GHSR (growth hormone secretagogue receptor)
- INPP5F (inositol polyphosphate-5-phosphatase F)
- LEP (leptin)
- NPY (neuropeptide Y)
- OPRM1 (opioid receptor mu 1)
- PAFAH1B1 (platelet activating factor acetylhydrolase 1b regulatory subunit 1)
- PUM1 (pumilio RNA binding family member 1)
- SEZ6 (seizure related 6 homolog)
- SEZ6L (seizure related 6 homolog like)
- SEZ6L2 (seizure related 6 homolog like 2)
